Organism: Homo sapiens
Source: Harmonizome dataset DISEASES Text-mining Gene-Disease Association Evidence Scores
Set type: disease
Association: gene-disease associations from automated text-mining of biomedical literature
Measurement: association by text-mining

Genes (65):
SMARCAL1 PNP TRBV19 CD3G CD4 DGUOK RAP1GAP FOXN1 SRSF4 HOXA3 LRRC32 SUCLA2 DEFB1 CHD7 RNASE1 TBX1 IL2RG HPRT1 RASGRP1 MALT1 TRAC IL2 PHF12 CD3D ADA
SMARCA4 RAG1 CD3E IL10RA CARD9 SMARCA2 RAG2 EYA1 CD8A PAX9 PMM2 GZMM STIM1 MAGT1 AHCY SIX1 ITGB4 CD2 CD70 ADK CD40LG STAT5B THY1 PDCD1 LCK
CD5 APRT STAT5A AFF2 NFKBIA TCL1A ITGB2 DCK POLG APAF1 CTSG IL2RA FYN CTSC PAX3

Gene set: t lymphocyte deficiency
